Organism: Homo sapiens
Source: Human Phenotype Ontology gene annotations

Genes with this phenotype in their diseases (1):
- ACACA: acetyl-coa carboxylase deficiency (OMIM:613933, 1/1)

Phenotype: Reduced tissue acetyl-CoA carboxylase activity
Activity of acetyl-CoA carboxylase in the tissues below the lower limit of normal. The activity can be measured in multiple tissues including liver.
Identifier: HP:6000430
Synonyms: Reduced hepatic acetyl-CoA carboxylase activity
Parent terms: is a Abnormal tissue enzyme concentration or activity
